Organism: Homo sapiens
Source: miEAA, miRBase Seed family mature

microRNAs (1):
hsa-miR-6765-3p

microRNA set: CACCUGG
